# NR1H4 (nuclear receptor subfamily 1 group H member 4)

Organism: Homo sapiens
Source: ChEA3 tissue library, colon
Content: genes co-expressed with the factor in samples of this tissue

Co-expressed genes (299):
GBA3, HNF4G, SLC3A1, GIPC2, ANPEP, FABP2, MYO1A, SLC10A2, ACE2, MEP1B, OTC, XPNPEP2, SLC7A9, A1CF, MGAT4A, CYP2C18, SLC15A1, MEP1A, ALDOB, ADGRG7, ENPEP, MTTP, RP11-407N17.3, RP11-575G13.3, FAM3B,
SLC5A12, SOWAHA, SLC17A8, NTS, SLC6A4, CPO, SLC46A3, SLC1A1, TM4SF20, SLC5A1, SLC13A1, MAOA, ACSL5, NPY6RP, FABP6, GPD1, SLC6A19, APOB, C1orf115, MGAM, GATA5, PLB1, SLC2A2, SLC51A, MS4A8,
SI, ABCG2, KCNJ13, CTD-2085J24.5, C17orf78, CUBN, ACOX1, PHLPP2, SLC5A9, MS4A10, CYP2C58P, MAF, PLS1, SLC23A3, GCNT1, CLUHP6, HSD17B11, PCK2, SELENOP, ACE, SLC28A1, LRRC66, SEMA6D, AADAC, HTR4,
NAALADL1, GRAMD1C, NR5A2, PRKG2, ENPP3, CYP2C19, SCIN, RALGPS1, FAM151A, EPHX2, SLC41A2, EPB41L3, SLC39A5, DPP4, ANO10, CA13, CPS1, CYP3A4, CMBL, CDHR2, RHOU, DPEP1, GDA, SLC23A1, TMEM236,
DDC, CHN2, PTGR1, KHK, FBP1, MYRFL, LRRC19, SMIM24, KCNK5, CHPT1, SOX6, CHP2, MALRD1, SCP2, IYD, ADH6, PLD1, ENTPD7, CREB3L3, INPP5J, CYBRD1, GUCY2C, FMO1, LPCAT3, APOBEC1,
AKR7A3, CORO2A, RBP2, NAT8B, GSTA1, CYP27A1, MAN1A1, RP11-400G3.5, FMO5, G6PC1, ERICH4, CD2AP, TINAG, AKR1B10, OIT3, PRAP1, SLC36A1, TDP2, PEPD, HADH, ACY1, CROT, VIL1, CLCA1, GNA11,
PRLR, DECR1, ANKS4B, NR1I2, APOA4, NAT2, EHHADH, MTND4P19, TRIM36, ATP1A1, MOGAT2, DGAT1, OAT, CLDN15, RP11-188P8.3, MTND4P20, EDN2, TMIGD1, CRYL1, RP11-265G8.3, PLEKHG6, CNDP2, USP2, DENND1B, PCK1,
BDH2, DYRK2, MME, BTNL8, PBLD, PLA2G12B, DAB1, CYP2B6, TMEM220, ZZEF1, BPNT1, SGK1, SUCLG2, ERBIN, AGMO, TMCC3, PLCB3, ETFDH, ACY3, BKGD, CCDC68, RP11-132E11.3, PAG1, MISP, BCL2L15,
PAQR8, FAM13A, RBM47, PPARA, ERAP1, IQGAP2, GNG12, TMEM82, AKAP19, MIA2, GRAMD2B, MARVELD3, AC007325.2, ANK3, SLC22A5, CRACD, GCNT2, CDHR5, SLC27A2, PLEKHA7, TMEM45B, RETSAT, FMO4, TLCD4, HNF4A,
DEFA6, PRELID2, MYO7B, PKIB, ABCA5, CLRN3, HADHA, NUDT16, CYP2J2, CYP4F2, VDR, HNF1A, AOC1, USH1C, CBR1, CDKN2B, ACADS, SLC35G1, TTC38, PKLR, EMB, CES2, SEMA6A, LIMA1, TMEM37,
PAPSS2, SLC5A11, CYP3A5, MATN2, CDS1, CGN, WSCD1, KRT20, CYP4F12, LPIN2, GCNT4, RNFT1P2, BMP5, SRI, GPAT3, MFSD2A, GAREM1, CPT1A, ADH1C, B4GALNT2, SEPSECS, SLC17A4, COBL, ETNK1, GALM,
ABCC6, MYO1D, REG3G, HADHB, KLC4, INAVA, ZBTB7B, PPM1A, NHSL1, CASP7, MOB3B, MGST3, PTPRH, ADGRL3, COL6A5, SMPD3, XRN1, PDE9A, TMEM253, FGD4, KIFAP3, DQX1, APPL2, TMEM144
